# SOPHORICOSIDE

Organism: Homo sapiens
Source: Probes & Drugs

Targets (4):
- ALDH1A1 (aldehyde dehydrogenase 1 family member A1): biochemical pActivity 4.35
- KDM4E (lysine demethylase 4E): biochemical pActivity 4.45
- IL5RA (interleukin 5 receptor subunit alpha): cellular pActivity 4.97
- IL5 (interleukin 5): biochemical pActivity 4.97; cellular pActivity 5.41
